Organism: Mus musculus
Source: Gene Ontology annotations
Aspect: molecular function
Evidence codes: IEA electronic annotation; ISO sequence orthology

Genes annotated directly (1):
- Mchr1: enables, IEA; ISO

GO term: melanin-concentrating hormone receptor activity
Combining with the cyclic peptide hormone melanin-concentrating hormone to initiate a change in cell activity.
Identifier: GO:0030273
Synonyms: MCH receptor
Parent terms: is a G protein-coupled receptor activity; is a protein-hormone receptor activity
